Organism: Homo sapiens
Source: miEAA, miRPathDB GO Biological process mature

microRNAs (2):
hsa-miR-205-5p, hsa-miR-378a-3p

microRNA set: positive regulation of histone deacetylase activity
